GO term: glyoxalase III activity
Species: Macaca mulatta
Database: Gene Ontology annotations
Description: Catalysis of the reaction: methylglyoxal + H2O = D-lactate.
Identifier: GO:0019172
Synonyms: (R)-lactate hydro-lyase; D-lactate dehydratase
Parent terms: is a hydro-lyase activity
Aspect: molecular function
Evidence codes: IBA biological aspect of ancestor

Genes annotated directly (2):
- GATD1 (glutamine amidotransferase class 1 domain containing 1): enables, IBA
- PARK7 (Parkinsonism associated deglycase): enables, IBA
